PMC3047627__F3
Homo sapiens, Harmonizome dataset PFOCR Pathway Figure Associations 2024

RECK pathway in stromal-epithelial interaction in prostate cancer (Pathway Figure Optical Character Recognition, )

Study: PMC3047627
Link: https://pfocr.wikipathways.org/figures/PMC3047627__F3.html
Set type: pathway
Association: protein-pathway associations extracted from figures in published literature
Measurement: association by literature curation

Genes (11):
MMP3 MMP1 RECK MMP9 TIMP4 TIMP2 TIMP3 MMP14 HRAS TIMP1 MMP2
